Organism: Caenorhabditis elegans
Source: WormEnrichr library GO Molecular Function GeneRIF Predicted zscore
Set type: genes predicted for the term from their co-expression with genes already linked to it

Genes (200):
rae-1 rif-1.1 nefr-1 lsd-1 mre-11 zyg-9 C06A5.3 apc-1 phf-10 orc-1 spdl-1 brf-1 xpo-1 swsn-9 rrf-3 smc-4 trcs-2 ztf-18 rcor-1 unc-71 gex-3 C50F2.2 taf-1 cdl-1 swsn-7
tbck-1 unc-59 pqe-1 ced-9 mbtr-1 hrpk-2 gsox-1 lin-13 apr-1 athp-1 dcap-2 knl-2 him-1 attf-2 let-418 C50B6.3 npp-10 rict-1 srgp-1 capg-1 smrd-1 klp-19 hcp-4 pcaf-1 pole-1
scc-3 sumv-1 sas-1 npp-8 npp-6 set-5 ndc-80 ccep-97 icp-1 gei-6 pola-1 ctr-9 set-2 prp-8 nmy-2 rad-50 C49F5.6 rnr-1 ppm-1.D set-21 gon-4 bmk-1 dnsn-1 mog-7 cfp-1
nop-1 ztf-8 dpy-26 thoc-2 met-2 sin-3 gcn-2 xpc-1 pbrm-1 bltp-2 brc-1 hcp-1 cdt-2 smc-6 Y34D9A.3 ced-4 athp-2 sftb-1 ints-2 snpc-4 hel-1 ulp-1 rpb-2 rod-1 polq-1
usp-48 rad-54.L2 npp-21 daf-18 efl-1 atm-1 spt-16 sur-2 nfi-1 trr-1 mtr-4 emb-5 rbr-2 scc-1 lin-49 glp-1 citk-1 rgr-1 kle-2 cyk-4 hcp-6 ani-1 msh-6 sup-17 C32D5.10
ints-4 spr-5 rtel-1 pold-1 pcmd-1 swsn-4 aap-1 smc-3 npp-14 ythc-2 tim-1 plk-1 fcd-2 aspm-1 clsp-1 ctf-4 citk-2 lex-1 sgo-1 hira-1 clk-2 zen-4 T16G12.6 ulp-2 B0511.12
ubr-5 lin-65 rha-1 dna-2 lin-35 mat-1 cdc-5L jhdm-1 gldr-2 npp-15 mcm-3 evl-14 isw-1 smc-5 adr-1 rsa-2 mcm-10 dog-1 dcr-1 stip-1 top-2 ints-7 lag-1 tres-1 jmjd-2
pig-1 dscc-1 mip-2 drsh-1 teg-4 hsr-9 gfl-1 C41D11.3 apc-17 mcm-7 F12F6.1 npp-3 nrd-1 rig-4 npp-5 orc-4 duo-3 pqn-59 D1044.6 mes-4 lin-54 mel-28 unc-40 smgl-2 Y119C1A.1

Set: double-stranded DNA binding (GO:0003690)
